Organism: Xenopus tropicalis
Source: Xenbase phenotype annotations

Genes whose perturbation gives this phenotype (1):
- dyrk1a (dual specificity tyrosine-(Y)-phosphorylation regulated kinase 1A): CRISPR PMID:32467234; morpholino injection PMID:32467234

Phenotype: abnormal epidermal cell morphology
Any unspecified morphological anomaly of the epidermal cell, such as, for example, abnormal shape or colour.
Identifier: XPO:0102346
Synonyms: abnormal morphology of epidermal cell
